Organism: Homo sapiens
Source: Harmonizome dataset DISEASES Text-mining Gene-Disease Association Evidence Scores
Set type: disease
Association: gene-disease associations from automated text-mining of biomedical literature
Measurement: association by text-mining

Genes (27):
PDSS1, PIGA, HBB, PROS1, SCG5, SCN2A, F2, KCNJ13, SACS, PRIMA1, CPN1, F3, CYGB, ERAS, GRB2, MTHFR, PKLR, PTPRC, PLAT, SERPINC1, PKM, IL17A, GGT2P, PPBP, PDGFB,
PIK3C2A, G6PD

Set: splenic infarction
